Aphidicolin
Homo sapiens, Harmonizome dataset CTD Gene-Chemical Interactions

A tetracyclic diterpenoid that has an tetradecahydro-8,11a-methanocyclohepta[a]naphthalene skeleton with two hydroxymethyl substituents at positions 4 and 9, two methyl substituents at positions 4 and 11b and two hydroxy substituents at positions 3 and 9. An antibiotic with antiviral and antimitotical properties. Aphidicolin is a reversible inhibitor of eukaryotic nuclear DNA replication. (Chemical Entities of Biological Interest Ontology, CHEBI_2766)

Link: http://ctdbase.org/detail.go?type=chem&acc=D016590
Set type: chemical
Association: gene-chemical associations by manual literature curation
Measurement: association by literature curation

Genes (10):
CHEK1, POLA1, TRIM28, PRKDC, TNFRSF8, BSCL2, ATR, ATM, H2AX, CHEK2
